microRNA set: Prpf18
Species: Mus musculus
Database: miEAA, miRTarBase mature

microRNAs (14):
- mmu-miR-1b-5p
- mmu-miR-3097-3p
- mmu-miR-329-3p
- mmu-miR-362-3p
- mmu-miR-425-5p
- mmu-miR-466b-3p
- mmu-miR-466c-3p
- mmu-miR-466g
- mmu-miR-466m-3p
- mmu-miR-466o-3p
- mmu-miR-466p-3p
- mmu-miR-5098
- mmu-miR-541-5p
- mmu-miR-717
